transcription elongation-coupled chromatin remodeling
Canis lupus familiaris, Gene Ontology annotations

A chromatin remodeling process that reestablishes the chromatin structure following the passage of RNA polymerase II during transcription elongation, thus preventing cryptic transcription initiation.

Identifier: GO:0140673
Synonyms: co-transcriptional chromatin reassembly; euchromatin maintenance during transcription elongation; maintenance of chromatin integrity during transcription elongation by RNAPII; maintenance of transcriptionally active chromatin during transcription elongation; transcription elongation coupled chromatin remodeling; transcriptional elongation-coupled chromatin remodeling
Parent terms: is a chromatin remodeling; part of transcription elongation by RNA polymerase II
Aspect: biological process
Evidence codes: IBA biological aspect of ancestor; IEA electronic annotation; ISS sequence or structural similarity

Genes annotated directly (3):
- BRD2 (bromodomain containing 2): involved in, ISS; IEA
- SUPT16H (SPT16 homolog, facilitates chromatin remodeling subunit): involved in, IBA; IEA
- USP15 (ubiquitin specific peptidase 15): involved in, IBA; IEA

Genes annotated directly: involved in, IEA (9):
ASF1A, CDK9, EPOP, GLYR1, IWS1, SART3, SSRP1, SUPT4H1, SUPT6H
